LRTM1
Homo sapiens, miEAA, miRTarBase mature

microRNAs (14):
hsa-miR-1271-5p hsa-miR-129-5p hsa-miR-182-5p hsa-miR-2681-5p hsa-miR-4470 hsa-miR-511-5p hsa-miR-548aj-5p hsa-miR-548f-5p hsa-miR-548g-5p hsa-miR-548x-5p hsa-miR-642a-3p hsa-miR-642b-3p hsa-miR-6830-3p hsa-miR-96-5p
